# Mis6-Sim4 complex

Organism: Xenopus tropicalis
Source: Gene Ontology annotations
Aspect: cellular component
Evidence codes: IBA biological aspect of ancestor

A protein complex that forms part of the inner kinetochore, which is involved in the loading of the centromeric histone h3 variant CENP-A onto centromeres and in centromere specific heterochromatin formation. The complex contains about 12 proteins, of which two are known as Mis6 and Sim4 in S. pombe and CENP-I and CENP-H in human.

Genes annotated directly (1):
- cenpo (centromere protein O): part of, IBA

Identifier: GO:0031511
Synonyms: Mis6-Mal2-Sim4 centromere complex; Sim4 complex
Parent terms: is a protein-containing complex; part of inner kinetochore
